SNX25 (Homo sapiens): relations recorded in curated interaction databases

SNX25 interacts with APH1A (BioGRID) [PMID 33961781]; ATP6V0D1 (IntAct/BioGRID) [PMID 28514442, 33961781]; B4GAT1 (IntAct/BioGRID) [PMID 28514442, 33961781]; COA3 (BioGRID) [PMID 33961781]; DDX39A (BioGRID) [PMID 32393512]; GBA1 (BioGRID) [PMID 34644545]; GJA3 (BioGRID) [PMID 33961781]; GJA8 (BioGRID) [PMID 33961781]; NDUFC2 (BioGRID) [PMID 33961781]; SIX5 (BioGRID) [PMID 22939629]; TRIM67 (BioGRID) [PMID 36215168]; TSPAN15 (BioGRID) [PMID 33961781]; TSPAN5 (IntAct/BioGRID) [PMID 26186194, 28514442, 33961781]; TTYH1 (BioGRID) [PMID 33961781]; USP7 (BioGRID) [PMID 36243803]; VAPB (IntAct/BioGRID) [PMID 26186194, 28514442, 33961781]; VIRMA (BioGRID) [PMID 29507755]; ZDHHC12 (BioGRID) [PMID 33961781].